PRAMEF15 (Homo sapiens): relations recorded in curated interaction databases

PRAMEF15 interacts with PRAMEF5 (IntAct/BioGRID) [PMID 26186194, 28514442].